Organism: Canis lupus familiaris
Source: Gene Ontology annotations
Aspect: biological process
Evidence codes: IEA electronic annotation

Genes annotated directly (1):
- HMGB1 (high mobility group box 1): involved in, IEA

GO term: positive regulation of dendritic cell differentiation
Any process that activates or increases the frequency, rate or extent of dendritic cell differentiation.
Identifier: GO:2001200
Parent terms: is a positive regulation of leukocyte differentiation; is a regulation of dendritic cell differentiation
Regulates: positively regulates dendritic cell differentiation
